# abnormal dorsal interneuron 1 morphology

Organism: Mus musculus
Source: Mouse Genome Informatics, Mammalian Phenotype annotations of single-gene genotypes

any structural anomaly of the dorsal interneurons that migrate to the deep dorsal horn and intermediate gray tissue, recieve proprioceptive input from the periphery, form commissural projections of dorsal and ventral spinaocerebellar tracts, and are characterized by expression of Atoh1, Brn3a, Barhl1, and Lhx9

Genes whose perturbation gives this phenotype (1):
- Gdf7 (growth differentiation factor 7): Gdf7<tm1Tmj>/Gdf7<tm1Tmj> PMID:9808626

Identifier: MP:0021092
Synonyms: abnormal dI1 morphology
Parent terms: is a abnormal dorsal interneuron morphology
